Organism: Homo sapiens
Source: ChEA3 tissue library, retina
Content: genes co-expressed with the factor in samples of this tissue

Co-expressed genes (300):
OR10P1, MRPS15P1, RP11-393B14.2, USP24P1, REG3G, FRG2IP, OR10H5, MTND4P31, Z95114.7, RP11-212J19.1, KRT25, AC016561.1, OR4X1, MAGEB18, OR10D3, MTND3P17, SNRPGP6, ERVW-2, IGLL4P, RP13-278H16.2, LARP7P4, OR5D14, IGKV5-2, RP11-483E23.9, OR8U1,
RP11-548K12.12, MTCO2P20, RP11-576N17.4, PRAMEF20, C19orf84, IGHV3-63, RP11-395A23.1, TAAR9, IGLV10-67, AP000351.13, MTND3P5, SNRPGP11, GS1-600G8.4, VN1R4, MTND6P12, CTC-457E21.5, OR10J1, SLC20A1P1, FABP12P1, MIPEPP2, OR4F5, RP11-1036E20.7, OR7E5P, OR7E46P, OR4K5,
CYP2A7P1, MTND1P33, TTC24, AC005094.2, RP11-192C21.3, CSTP2, CTD-2282P23.1, OR4C15, RP11-386M24.1, RP11-459O16.7, OR5F2P, VN1R66P, SRRM1P2, RP11-340M11.1, RP13-644M16.3, AC106883.1, MTCYBP8, RP11-697E23.1, ADAM6, OR10H1, RP11-758I14.2, MTCO3P22, HMGB3P5, OR5BN2P, ADAM20P3,
RP1-43O17.1, CTD-2117L12.3, OR8H2, TRBV9, RP11-483E23.7, HAUS4P1, OR11H2, TRAV15, OR4R2P, GPM6BP3, RP11-568J23.7, RP11-472E5.3, HDGFL1, DEFB112, RPSAP62, OR51A2, RP11-178C3.7, RP11-405F3.2, RP5-964H19.4, RP11-557C9.3, VN1R7P, ELK1P1, SS18L2P2, RP11-72M10.2, LINC03052,
RP11-95P2.4, IGHD3-16, CEACAM21, IGKJ3, RAB9BP1, IGHV1OR15-9, RP11-191A15.4, NF1P10, DPH3P2, RP11-486M3.2, RP11-341A22.1, FKBP4P8, FKBP4P2, RP3-455H14.1, KRTAP4-5, BNIP3P35, RP11-132M7.2, MAPRE1P3, RP11-294L11.1, AP000361.2, RP11-750I4.2, OR10X1, TXNP7, API5P2, OR5G1P,
CTD-2314B22.2, RP3-359N14.1, RP11-152F13.10, RP3-455E7.1, RP11-32B5.2, IGKV1D-33, RP4-742C19.12, SOHLH1, PRKACG, UBE2V1P11, RP11-560A7.1, OR2Q1P, NF1P6, RP11-101K23.1, RP11-388E23.4, AL662852.1, AL929561.1, BX248413.1, CR388407.1, CR547123.1, CR933783.1, RP11-169K19.1, GAPDHP53, OR4A46P, IGKV1OR2-2,
AWAT1, ARL2BPP7, RP11-298E10.1, RP11-453N3.7, RP5-937E21.1, TRMT112P1, TPSD1, REXO1L8P, SLC9A3P2, RP4-633H17.2, RP11-10L12.1, RP1-215K18.4, RP11-259P15.1, RP11-613F22.7, TAAR2, RP11-417L14.1, AC007969.4, RP11-471G13.2, RPEP2, RP11-56P9.4, MARK2P11, NPM1P11, AC013269.5, SDHCP1, MYO5BP1,
B3GNT2P1, IGLV2-33, PDE4DIPP1, SOFU1, BNIP3P32, POM121L8P, MRPL50P2, HNRNPA1P65, ADGRE3, AC097499.2, AC019097.7, BNIP3P41, RPS27P5, OR2S1P, CTD-2014N11.3, HSPE1P14, OR51A4, OR5H8, AC008850.3, GAPDHP15, BPIFB3, AP000593.6, FSHB, RP3-428A13.1, RP11-435I3.1,
RP11-558F24.2, OR7E105P, RP11-104C4.2, RP11-216M21.4, IGBP1P5, KLF3P2, OR4A41P, TSKS, CTD-3051L14.14, CHRNA9, CTD-2319I12.9, OR11H13P, SP7, HMGB3P17, RP11-314A15.2, SYNE4, KRTAP13-1, RP11-955H22.2, AKR1C6P, GAPDHP27, RP11-293B7.1, SSX4, SSX4B, RP11-163O19.16, MTND4LP22,
MTND4P10, RP11-397G17.1, RP4-710L4.2, RP11-568G20.2, ACTBP1, MTND1P18, EEF1GP6, IGKV1OR22-1, RP11-149F8.4, RP11-477J21.2, TSPY5P, OR13F1, CTD-2353N24.1, ABCD1P3, RP11-1072N2.2, IGKV1D-32, GPBAR1, CH17-132F21.4, OR6P1, CD1B, PRAMEF32P, SNRPGP12, POLR3GP2, MRRFP1, TRIM64,
RP11-812E19.13, MTND6P5, ARL2BPP6, RPA2P2, OR5B1P, CDX2, CLDN25, RP11-365P13.6, MTND2P14, C11orf21, RP3-358H7.1, MMP13, HSD3BP1, GOLGA6L17P, RNGTTP1, NTF6A, AC007238.1, RPSAP34, RP11-88E18.1, COX6CP15, SYF2P1, OR5D18, DUX4L45, RPL31P33, ASTL,
HNRNPA1P71, HMGB3P27, RP13-210D15.8, PRR9, TNFSF8, DUSP5P2, DDX6P1, RP1-241P17.7, DPP3P1, OR10G1P, GOLGA6D, SDR42E2, SPDYC, RP11-654F3.1, RP5-836E8.1, C3orf86P, MTCO2P1, FTLP10, RP11-322L17.1, SPACA5, CYLC1, CTB-152G17.4, CCNB1IP1P3, RP11-490D19.8, RP11-266I3.7

Transcription factor: GATA1 (GATA binding protein 1)
